taar14g
Danio rerio, FishEnrichr library KEGG 2019

Set type: genes taking part in a curated pathway

Genes (204):
p2rx4a, rxfp3.3a3, rxfp3.3a2, gria2b, chrne, nmur1b, gnrh3, p2rx2, gria1b, htr1fa, nmbb, lhb, nmu, grin2aa, crhb, oprd1b, taar14d, npy8ar, gabra6b, gpr156, grm5a, grm5b, gabrd, agtr1b, npy8br,
drd2a, gcgrb, prlh, chrm5a, grid1b, agtr1a, c3a.3, npy4r, galr1a, hrh3, fshr, crh, nmbr, uts2a, taar20b, ptger3, taar13b, taar20j, rxfp3.3a1, taar20o, tac3a, p2rx1, ptger2a, mc1r, taar20c1,
trh, c3a.2, drd2b, taar20u, ghrh, p2rx3b, mc5rb, chrm4a, taar14j, pth1b, npbwr2b, pth2ra, drd4-rs, chrnd, penka, ghrl, drd5a, ghrhrb, c3a.6, prss1, gnrhr1, npy7r, taar13c, taar14h, drd6b,
pth1a, nmur1a, mc4r, si:dkey-163m14.6, taar13d, s1pr4, gabrp, chrnb4, oxtra, hrh2a, edn3, p2rx7, s1pr1, pth2rb, grm4, npy, ptger1b, taar13e, avp, grid1a, rxfp1, cckbra, gnrh2, sst1.1, chrm3b,
grin1a, apln, uts2b, grm6b, drd1a, gria4a, gabbr1a, taar14i, hrh1, gabbr2, grik4, gnrhr4, hrh2b, chrm4b, npy1r, nmba, grm6a, taar20h, tac1, htr7b, mtnr1c, grm8b, ghrhr2, taar20r, taar14e,
taar20x, htr7a, gria3a, ghrhrl, pyya, ptafr, grin2ab, taar13a, p2rx4b, drd1b, grm2b, plg, calcrl2, gcgra, drd4b, c3a.1, edn3b, taar20t, ptger1c, tacr2, gipr, grm2a, ltb4r, gcgb, gria1a,
grik5, glp2r, taar14b, chrng, grik2, ghrhra, agtr2, edn1, pmch, edn2, f2r2.2, oprd1a, npb, rxfp3, htr7c, adora3a.1, si:dkey-163m14.2, ghra, taar20c, gabbr1b, prl2, sstr3b, uts2r1, gria2a, gria4b,
grm3, taar20i, taar14l, chrm3a, galr2b, mc3r, drd2l, gria3b, grm1b, ptger2b, p2rx8, chrna11, galr1b, vipr1a, ccka, s1pr2, gnrhr2, si:dkeyp-93a5.2, grm1a, taar14a, mc2r, chrm5b, grm8a, oprk1, npffr2a,
vipr1b, pth2, drd4a, p2rx3a
